Organism: Homo sapiens
Source: DIANA-TarBase v9

Targets supported by Chimeric fragments (1):
- CSDE1 (cold shock domain containing E1)

Targets supported by Luciferase Reporter Assay, TRAP, Western Blot, qPCR (1):
- MYC (MYC proto-oncogene, bHLH transcription factor)

microRNA: hsa-miR-3159
